Phenotype: Absent fetal nasal bone
Species: Homo sapiens
Database: Human Phenotype Ontology gene annotations
Description: The nasal bone is considered absent when it is not visualized on a midsagittal view of the profile. In the second trimester, a true midsagittal view of the fetal profile is obtained and magnified to fill the majority of the image space. The nasal bone appears as an echogenic linear structure below the skin edge. The optimal angle of insonation is 45 degrees to the longitudinal axis of the fetal nasal bone. If the angle of insonation is 0 or 180 degrees, the nasal bone may appear artificially absent. The presence or absence of the nasal bone may be determined at the time of the 11- to 14-week ultrasound examination and used as part of the risk assessment for aneuploidy.
Identifier: HP:0025706
Synonyms: Absence of fetal nasal bone; Absence of foetal nasal bone; Unossified nasal bone
Parent terms: is a Abnormal fetal nasal bone visualization

Genes with this phenotype in their diseases (2):
- ZSWIM6 (zinc finger SWIM-type containing 6): acromelic frontonasal dysostosis (OMIM:603671, 1/1)
- BMPER (BMP binding endothelial regulator): diaphanospondylodysostosis (OMIM:608022, 1/3)
